Organism: Homo sapiens
Source: Enrichr library ARCHS4 TFs Coexp
Set type: genes whose expression correlates most with the named gene across public RNA-seq samples
Resource: http://amp.pharm.mssm.edu/archs4

Genes (299):
TRAPPC2 DOCK8-AS1 RNF125 ABC7-42404400C24.1 THAP6 PLEKHD1 GSTO2 CPT1C AC010886.2 C2orf92 ORC4 DNAJC28 DNM1P46 STRC FBXL20 HYAL4 AP1S3 HERC2P8 ZNF99 CFAP97D1 RP11-77H9.1 RP11-551L14.4 POLN PRKN RP11-586D19.1
SPATA6L PRR19 PPP5D1P LINC02898 HCAR1 LYRM7 ZNF793 HYKK LA16C-431H6.6 PGBD4 ZNF268 ZNF558 POU5F2 RP11-820K3.3 CATIP ZNF562 AC013470.8 ZNF70 ASB18 NOTO NMNAT1 MYT1L FADS6 FAM153CP EHMT1
SLC14A2 CRPPA RP1-76C18.1 TLCD3B LDHBP1 NPAP1 ZNF785 PIF1 SLC9A4 FAM221A MPLKIP RP1-34L19.1 CTC-281F24.3 LRRC57 AJAP1 ZNF283 INSYN1 ZNF345 PCDHB13 PEX26 PDE4C CATSPER2P1 SLC26A8 KCNV1 TMEM192
RPS6KA5 MAS1 EFCAB12 STPG1 RP11-2I17.1 KCNG4 AAMDC TBXA2R CTD-2554C21.2 ZNF835 USHBP1 ZNF665 ZDHHC24 SEPTIN7P2 TMPRSS11BNL IZUMO1 AP006285.1 SCRG1 ZNF716 ZNF250 SLC16A7 OR11A1 TLCD5 RP11-229P13.2 FRMPD1
ZNF169 RPL7P41 ZNF383 C6orf141 TLCD2 HERC2P5 AC016712.1 ANKRD62 HMGB1P8 METTL21EP TMC7 CCDC30 ZBTB25 UBXN2A AC138517.6 ZNF273 ZNF969P SNX27 EML6 KCNJ14 CTC-543D15.1 C8orf34 ACBD7 RAD52 C5AR2
MDS2 ADGRD2 ZNF483 CDKL5 ZNF8 ZNF382 HSPD1P6 PCDHGA6 RILPL1 ZNF431 RP11-730A19.5 CTB-134H23.3 OPRM1 CYSLTR1 ZNF101 OLA1P3 RP5-1000K24.2 ADRA1A IZUMO2 RIMS2 C12orf60 KCNJ5 PDCD6IPP2 AC083899.1 RP11-15G8.1
COX18 KCTD19 FOXL2NB RP11-270M14.1 ZNF814 RP11-484L7.2 ZNF713 AC073065.3 RHBDL2 RP11-617J18.1 AP005901.1 SH2D3A LRRC74B SLC35E3 KIR3DX1 MORN3 ZNF506 PLA2G2C DHODH RP11-566K19.12 TMEM116 OPHN1 CABP4 PCDH11Y CNKSR3
MCF2L2 ZNF66 RP4-701O16.5 L2HGDH CRX XXBAC-BCX105G6.12 ZIK1P1 RP11-294O2.1 CLN3 MTND4P30 ADAMTS4 CTD-2245F17.3 METTL21A RP1-296G17.3 CICP24 SPC25 ZNF891 RP11-286N22.8 STARD8 AC111200.2 KIF6 RP11-570L14.1 CTD-2521M24.4 AC010287.1 ZNF264
C6orf163 RP11-307A17.2 NUP35 RP11-428G5.7 ZNF556 ASPA CTD-2542C24.2 RBMY2FP WTIP NEK5 TMEM105 MDM4 RP11-208P4.1 IQCC AL353898.1 GTF2IRD2 RP11-386I23.1 AP006285.2 KCNJ15 OTUD6A ZNF200 ZNF26 TMEM213 SLFN12L HFE
C4orf36 PKD1L2 CYP27C1 PRSS40A FUT2 PCDHB1 KB-1980E6.2 EFCAB3 SPIRE2 AMD1P4 TSLIG3C OR7D2 PCDHA9 YWHAQP5 PBOV1 RSU1P2 UQCRHL ST8SIA1 TPTE2P2 CEACAM22P OLA1P2 TRIM73 RP11-153I24.5 IHO1 LYPD5
OR7E162P MARCHF6 HELB DISP2 GPR82 ADAM29 TERB2 NPFFR1 HLA-L ZNF626 TMEM236 WDR97 P2RX5-TAX1BP3 AL049794.1 ATP1A4 CCDC122 LRRC37A7P GTF2IP7 NUGGC ZBTB8B RP11-455G16.1 SLC30A2 IDO2 ZNF486 GEMIN6
ST6GAL2 XKR9 C1orf167 RTBDN CA5A LINC03042 ZBTB8A MLLT3 RP11-624J6.2 TOGARAM2 SRGAP1 RP11-597G23.1 AP4S1 RP11-74M13.4 C2orf81 AC156455.2 TAF1L PTCHD1 SLC25A16 ZNF674 AP1M1 SLC36A2 CACNG8 RP11-231P20.2

Gene set: AIRE human tf ARCHS4 coexpression
